Organism: Mus musculus
Source: TransmiR v3, ChIP-seq

Level 1: binding at a predicted promoter (1):
mmu-mir-101c

Level 2: binding at a promoter supported by high-throughput data (1):
mmu-mir-6958

Transcription factor: Sox10 (SRY (sex determining region Y)-box 10)
